# HLTF HepG2

Organism: Homo sapiens
Source: ENCODE eCLIP, as collected in the RBP Gene Set Collection v1.0
Content: genes whose RNA carries reproducible eCLIP peaks of the protein in the named cell line

Bound RNAs (1179):
A1CF, AAMP, ABCA11P, ABCC2, ABCD3, ABCF1, ABLIM1, ACACA, ACAD10, ACAD11, ACADM, ACADSB, ACADVL, ACAP3, ACAT2, ACIN1, ACSF3, ACSL3P1, ACSM2A, ACSM2B, ACSM3, ACSS3, ACYP2, ADGRD1, ADGRG6,
ADNP, AEBP2, AFDN, AFF1, AFG2A, AGAP1, AGPAT5, AHCTF1, AHNAK, AHSG, AIMP1, AK3, AKAP11, AKAP13, AKAP9, ALCAM, ALG11, ALMS1, ALOX12P2, ANGEL2, ANKHD1, ANKHD1-EIF4EBP3, ANKRA2, ANKRD11, ANKRD12,
ANKRD13A, ANKRD17, ANKRD18A, ANKRD26, ANKRD36C, ANKRD46, ANP32B, AP2A2, APC, ARAP1, ARB2A, ARFGEF1, ARGLU1, ARHGAP11A, ARHGAP11A-SCG5, ARHGAP18, ARHGAP21, ARHGAP29, ARHGAP35, ARHGAP5, ARHGEF17, ARHGEF28, ARHGEF7, ARID1A, ARID1B,
ARID2, ARID4A, ARID4B, ASCC3, ASH1L, ASMER1, ASMTL-AS1, ASPM, ASXL1, ATAD2, ATAD5, ATF7IP2, ATG12, ATM, ATOSA, ATP11A, ATP2A2, ATP7B, ATP9B, ATRN, ATRX, ATXN1, ATXN10, AUH, BABAM2,
BACH1, BAZ1B, BBX, BCAR3-AS1, BCAS3, BCL6, BDH1, BDP1, BEND7, BIRC6, BLTP1, BMPR1A, BNIP3L, BOD1L1, BPTF, BRAF, BRCA2, BRD10, BRD3, BRD7, BRF1, BRWD1, BTAF1, C1GALT1, C20orf96,
CA5A, CABIN1, CALCRL-AS1, CALD1, CALM1, CAMKMT, CAP2P1, CAPRIN2, CASC19, CAST, CBFB, CBR4, CCDC138, CCDC14, CCDC144NL-AS1, CCDC200, CCDC57, CCDC82, CCDC88A, CCDC9, CCDC92, CCDC93, CCNL2, CCP110, CCSER2,
CCT8, CCT8P1, CDC14B, CDC27, CDC42BPA, CDHR3, CDK11B, CDK12, CDK13, CDK5RAP2, CDKAL1, CDR2, CEACAM19, CENPE, CENPF, CEP192, CEP250, CEP295, CEP350, CEP57, CFDP1, CFI, CFLAR, CHD1, CHD2,
CHD4, CHD6, CHD7, CHD8, CHD9, CHDH, CHFR, CHML, CHN2, CHPT1, CHRD, CHST15, CIC, CLASP1, CLASP2, CLEC2D, CLMN, CLPX, CNN3, CNOT12, COA1, COBL, COG5, COL18A1, COL27A1,
COPS8-DT, CPNE1, CRADD, CREBZF, CRNKL1, CROCCP3, CRYBG3, CSF3R, CSNK1E, CTAGE16P, CTAGE3P, CTBP1, CTDSPL, CTNNBL1, CTNND1, CTTN, CUL3, CYP4F12, CYTH2, DCAF1, DCBLD2, DCP1B, DDAH1, DDHD1, DDX18,
DDX24, DDX42, DDX5, DDX50P1, DEF8, DENND4A, DENND4C, DEPDC1B, DGKD, DHRS3, DHRSX, DIDO1, DIP2A, DIPK1A, DIRC3, DLC1, DLEU1, DLG1, DLGAP1-AS1, DLGAP1-AS2, DMPK, DMXL2, DNAAF9, DNAH14, DNAJC5,
DNASE1, DNHD1, DNM2, DOCK5, DOCK7, DPY19L1P1, DSP, DST, DUSP16, DUXAP10, DUXAP8, DUXAP9, DYNC1H1, DZIP3, E2F5, EAPP, ECPAS, EFHC1, EHBP1, EHMT1, EHMT2, EIF3A, EIF3D, EIF4G3, EIF5B,
ELF1, ELK4, ELOVL2, ELP1, ENC1, ENPP1, ENPP3, ENTPD4, ENTPD5, EPB41, EPB41L2, EPHX2, EPM2AIP1, EPN2, ERBIN, ERC1, ERCC3, ERCC6L2, ERCC8, ERGIC1, ERICH1, ERICH2-DT, ERV3-1, ESCO1, ESYT2,
EVI5, EXOC4, EZH1, F5, FAM111A, FAM117B, FAM120B, FAM135A, FAM13A, FAM157C, FAM193A, FAM20A, FAM20C, FANCA, FASTKD5, FAT1, FBRSL1, FBXL19-AS1, FBXL4, FBXO11, FBXO22, FBXO33, FBXO34, FCHSD2, FER,
FGL1, FHIT, FILIP1L, FIRRE, FMNL2, FMO5, FNBP4, FNDC3B, FNIP2, FOXJ3, FOXK2, FOXN3, FOXO1, FOXP1, FOXRED2, FRAS1, FREM1, FSD1L, FTX, FXN, GAS2, GATAD2B, GBE1, GCC2, GCN1,
GDI2, GIGYF1, GIPC2, GMDS, GMDS-DT, GNA12, GNG4, GNPAT, GOLGA2, GOLGA3, GOLGA4, GOLGA8A, GOLGA8B, GOLGB1, GOPC, GOSR2, GPATCH8, GPBP1L1, GPC3, GPRASP1, GRK3, GRSF1, GRTP1, GTPBP4, GYG2,
HCG18, HDAC4, HECTD1, HECTD4, HEIH, HELLS, HERC2, HERC4, HEXD, HIBCH, HIC2, HIP1, HIPK2, HISLA, HIVEP2, HJURP, HLF, HM13, HMGA2, HNF1A-AS1, HNMT, HP1BP3, HSD17B12, HSDL2, HSF1,
HSP90AA1, HSP90AB2P, HSP90B1, HUWE1, IARS1, ICE1, IFNAR2, IFNAR2-IL10RB, IGF2BP1, IGF2R, IK, IL17RB, IMMP1L, IMMP2L, IMPA1, INPPL1, INTS7, IPO11, IQGAP2, IQSEC1, IRS1, ITCH, ITFG1, ITFG2, ITGA9-AS1,
ITPR2, ITPRID2, IWS1, JMJD1C, JMJD8, JRK, JRKL, KANK1, KAT6A, KCNQ1OT1, KDM4B, KDM4C, KDM5D, KDM7A, KHDRBS1, KIAA0232, KIAA0319L, KIAA1958, KIDINS220, KIF16B, KIF5B, KIFC2, KIFC3, KLC1, KMT2A,
KMT2B, KMT2C, KMT2D, KNL1, KNOP1, KPNA4, KRABD5, KTN1, L3MBTL4, LAMA5, LARP4B, LARS1, LATS1, LCORL, LDLRAD4, LENG8, LIG4, LINC00205, LINC00511, LINC00662, LINC01091, LINC01124, LINC01277, LINC01515, LINC01572,
LINC01605, LINC03006, LINC03009, LNCAROD, LONP2, LPCAT1, LPP, LRBA, LRIF1, LRMDA, LRP6, LRRC8D, LRRFIP1, LSM14A, LUC7L, LUC7L3, LYPLAL1, MACF1, MAEA, MAGI1, MAGI2, MAGI3, MAHAC, MALAT1, MALRD1,
MAMDC2-AS1, MAML2, MAN2C1, MAP2K1, MAP2K5, MAP4, MAP4K3, MAP4K4, MAPK14, MAPK8IP3, MAPRE1, MARCHF7, MAT2A, MBNL2, MBTD1, MCF2L, MCM3AP-AS1, MCTS2, MDN1, MED1, MED15, METAP2, METTL16, METTL21A, METTL22,
MGA, MIA2, MIA3, MIB1, MICU1, MINK1, MIPOL1, MIR34AHG, MIR4435-2HG, MIR4713HG, MKLN1, MKRN5P, MLH3, MLLT10, MMADHC-DT, MMD, MNAT1, MON2, MORC2, MORC3, MPC1, MPHOSPH8, MPRIP, MPZL1, MRGBP,
MRPL42, MRPS25, MRPS6, MRTFB, MSH2, MSH6, MSI2, MTERF4, MTMR1, MTR, MTUS1, MUC20-OT1, MVK, MYC, MYCBP2, MYH10, MYH9, MYO18A, N4BP1, N4BP2, NAA15, NAP1L1, NARS2, NASP, NBR2,
NCAPGP1, NCMAP, NCOR1, NCR3LG1, NDEL1, NDUFV3, NECTIN2, NEDD4, NEDD9, NEK6, NEK9, NEURL2, NHSL1, NINL, NIPBL, NKTR, NOL4L, NOM1, NONOP2, NPAS2, NPC1, NPEPL1, NPHP3-ACAD11, NPM1P27, NPSR1-AS1,
NRDC, NRIP1, NSD2, NSUN6, NUCB2, NUCLEOLIN, NUDCP1, NUFIP2, NUMA1, NUP210, NUP214, NUS1, OGA, OGT, OIP5-AS1, OPN3, OSBPL9, OSMR, OXSR1, PABPC1L, PACS2, PACSIN2, PAH, PAK2, PALB2,
PAN3, PAQR8, PARP14, PARP4, PATJ, PATZ1, PAXBP1, PC, PCCA, PCGF3, PCGF3-AS1, PCGF5, PCM1, PCNT, PCNX1, PCNX4, PCSK6, PDCD6, PDCD6-AHRR, PDE3B, PDE4D, PDE9A, PDPR2P, PDSS2, PEG3,
PELP1, PEX13, PHF14, PHF3, PHKA2, PHKB, PHLDB2, PHPT1, PHRF1, PHYHIPL, PHYKPL, PI4K2B, PIGL, PIGZ, PIK3CB, PKD1P2, PKD1P5, PKD1P6, PKD1P6-NPIPP1, PKN2, PKP4, PLCB1, PLCG1, PLCXD2, PLD1,
PLD5P1, PLPPR1, PLSCR4, PMM2, PMS1, PNCK, PNN, POLR3GL, POTEF, PPIG, PPM1H, PPP1R26, PPP1R3G, PPP1R9A, PPP2R2D, PPP4R4, PPRC1, PRDM16, PRDM2, PRH1, PRICKLE4, PRKAR1A, PRKAR1B, PRKCA, PRKDC,
PRMT2, PRMT7, PRORP, PRP4K, PRPF3, PRPF40A, PRR14L, PRR3, PRR4, PRR5, PRR5-ARHGAP8, PRRC2B, PRRC2C, PSMD1, PSMD12, PSME4, PSMF1, PSMG4, PTBP2, PTCHD4, PTK2, PTPN12, PTPRA, PTPRM, PTPRN2,
PTRH2, PUM2, PURPL, PUS7L, PVR, PVT1, QRICH2, QSER1, RAB10, RAB17, RAB20, RAB22A, RAB33B-AS1, RAB4A, RABGAP1, RABGAP1L, RABL6, RAD21, RAI1, RALGAPA1, RALGAPA2, RALY, RANBP2, RANBP3, RANBP6,
RAPGEF6, RB1CC1, RBBP6, RBM12, RBM12B, RBM15, RBM19, RBM25, RBM26, RBM39, RBM41, RBM5, RBMS1, RBPMS, RC3H1, RCOR1, RERE, RESF1, REST, REV1, REV3L, RFC1, RFC3, RFX7, RGN,
RGPD8, RGS12, RHEX, RICTOR, RIF1, RIN2, RLF, RNA5-8SP6, RNF111, RNF123, RNF128, RNF19A, RNF213, RNF214, RNF216, RNF220, RNU6-9, ROBO1, ROCK2, RPH3AL, RPL17P22, RPL21P118, RPL31, RPL31P8, RPL7AP16,
RPL7L1P9, RPL7P49, RPS12P3, RPS6KA3, RPTOR, RRAS2, RRBP1, RRN3, RRN3P3, RSBN1, RSBN1L, RSF1, RSL1D1, RTKN, RTN4, RUFY3, RUNX1, SAMD4A, SARDH, SART3, SBF1, SBF2, SCAF11, SCAF8, SCFD1,
SCIRT, SCLY, SCMH1, SCN1A, SCN9A, SDHAP3, SEC16A, SEC24D, SEC31A, SEC63, SELENOO, SEMA4B, SENP5, SENP6, SEPTIN10, SEPTIN9, SERINC5, SETD1B, SETD2, SETD5, SETP21, SETX, SF3A3, SF3B1, SF3B6,
SFPQ, SFSWAP, SFXN5, SGSM2, SH3BP4, SH3D19, SH3GL1P2, SH3PXD2A, SH3YL1, SHANK2, SHANK3, SHLD2, SHPRH, SIK3, SIL1, SIRAL2, SKI, SKIC2, SLC12A4, SLC13A3, SLC22A23, SLC22A9, SLC2A9, SLC30A6, SLC30A9,
SLC38A1, SLC38A4-AS1, SLC44A5, SLC4A7, SLC5A3, SLC66A2, SLC6A8, SLC7A2, SLCO4A1, SLK, SLU7, SMARCA1, SMARCA5, SMARCC1, SMC1A, SMC2, SMC3, SMCHD1, SMG1, SMG1P1, SMNDC1, SMOC1, SMYD2, SMYD3, SND1,
SNHG14, SNHG22, SNTB1, SNX1, SNX14, SNX9, SOBP, SON, SORBS2, SOS1, SPAG9, SPATA33, SPATS2L, SPECC1L, SPECC1L-ADORA2A, SPEN, SPG7, SPON2, SPRED1, SPTAN1, SPTBN1, SPTLC3, SRCIN1, SREK1, SRRM2,
SRSF11, ST6GAL1, STARD13, STARD9, STAT5B, STK11, STK4, STX16-NPEPL1, STX18-AS1, SUGP2, SUGT1P3, SUN1, SUPT16H, SUPT3H, SUPT5H, SUPT6H, SVIL-AS1, SYT15-AS1, SZT2, TAB2, TAB3, TACC1, TACC2, TAF1C, TAF7,
TAFA5, TANGO6, TANK, TAPT1-AS1, TARBP1, TAS2R14, TASOR2, TBC1D14, TBC1D16, TBC1D22A, TBC1D4, TBC1D5, TBCE, TBCK, TBL1X, TCERG1, TCF20, TDRP, TEAD1, TENT4A, TET1, TEX22, TF, TFPI, TGFBR2,
THADA, THOC1, THOC2, THOC5, THUMPD2, TIAM2, TIGD1, TIMM23B, TIMM23B-AGAP6, TJP2, TKFC, TLE3, TLK1, TLK2P2, TMEM131, TMEM135, TMEM14B, TMEM181, TMEM245, TMEM259, TMEM44, TMEM45B, TMEM62, TNFAIP3, TNFRSF10B,
TNKS, TNRC6A, TNRC6B, TNRC6C, TNS3, TOGARAM1, TOP2A, TOP3B, TOPORS, TPR, TPST1, TPTEP2, TPTEP2-CSNK1E, TRAPPC12, TRIM24, TRIM4, TRIM44, TRIM52, TRIM56, TRIO, TRIP11, TRMT11, TRO, TRPC1, TRPC4AP,
TSC22D1, TSGA10, TSNARE1, TTC17, TTC28, TTC3, TTC6, TTI1, TUG1, TULP4, TUT4, TXLNGY, TXNDC12, U2SURP, UBA6-DT, UBE2CP5, UBE2F-SCLY, UBE2I, UBE2O, UBE3A, UBE3C, UBN1, UBN2, UBOX5, UBQLN1,
UBR4, UBR5, UBTD2, UBXN4, ULK1, USF3, USO1, USP24, USP25, USP34, USP36, USP48, USP9X, USPL1, UTP14C, UTRN, VAV2, VEGFA, VPS13A, VPS13B, VPS13C, VPS13D, VPS54, VSNL1, WAPL,
WASHC4, WDFY2, WDFY3, WDR37, WDR43, WDR59, WNK2, WWP2, XNDC1N, XNDC1N-ZNF705EP-ALG1L9P, XPO1, XRCC2, XYLB, YARS1, YEATS2, YLPM1, YTHDC1, ZBED1, ZBED5, ZBED6, ZBTB1, ZBTB20, ZC3H11A, ZCCHC14, ZDHHC20,
ZFAND3, ZFC3H1, ZFHX3, ZFP30, ZFP62, ZFP90, ZFR, ZFX, ZFYVE16, ZFYVE9, ZHX1, ZHX1-C8orf76, ZHX2, ZHX3, ZIM2, ZKSCAN1, ZKSCAN2, ZMAT2, ZMYM2, ZNF106, ZNF117, ZNF12, ZNF121, ZNF124, ZNF133,
ZNF146, ZNF160, ZNF226, ZNF248, ZNF251, ZNF281, ZNF292, ZNF3, ZNF316, ZNF337, ZNF343, ZNF37A, ZNF37BP, ZNF407, ZNF431, ZNF432, ZNF44, ZNF445, ZNF451, ZNF460, ZNF507, ZNF514, ZNF518A, ZNF587, ZNF594,
ZNF605, ZNF606-AS1, ZNF609, ZNF621, ZNF638, ZNF644, ZNF646, ZNF649, ZNF655, ZNF670, ZNF670-ZNF695, ZNF69, ZNF708, ZNF721, ZNF761, ZNF765, ZNF767P, ZNF776, ZNF780A, ZNF780B, ZNF782, ZNF791, ZNF83, ZNF84, ZNF841,
ZNF91, ZNHIT6, ZRANB3, ZSWIM8
